Organism: Homo sapiens
Source: Harmonizome dataset DisGeNET Gene-Phenotype Associations
Set type: phenotype
Association: gene-phenotype associations curated from genetic association studies
Measurement: genetic association by data aggregation from genome-wide association and other genetic association studies

Genes (56):
- ACE (angiotensin I converting enzyme)
- ACSM3 (acyl-CoA synthetase medium chain family member 3)
- ADD1 (adducin 1)
- ADM (adrenomedullin)
- AGT (angiotensinogen)
- AGTR1 (angiotensin II receptor type 1)
- AQP2 (aquaporin 2)
- AQP3 (aquaporin 3 (Gill blood group))
- ARNT2 (aryl hydrocarbon receptor nuclear translocator 2)
- ATM (ATM serine/threonine kinase)
- ATP6AP2 (ATPase H+ transporting accessory protein 2)
- AVP (arginine vasopressin)
- AVPR2 (arginine vasopressin receptor 2)
- CASR (calcium sensing receptor)
- CCL4 (C-C motif chemokine ligand 4)
- CRH (corticotropin releasing hormone)
- CRP (C-reactive protein)
- DRD1 (dopamine receptor D1)
- DSG1 (desmoglein 1)
- EDN1 (endothelin 1)
- EDNRA (endothelin receptor type A)
- EGLN1 (egl-9 family hypoxia inducible factor 1)
- FGF23 (fibroblast growth factor 23)
- FGFR1 (fibroblast growth factor receptor 1)
- GH1 (growth hormone 1)
- GHSR (growth hormone secretagogue receptor)
- HIF1A (hypoxia inducible factor 1 subunit alpha)
- HSD11B2 (hydroxysteroid 11-beta dehydrogenase 2)
- IL17A (interleukin 17A)
- KL (klotho)
- KLKB1 (kallikrein B1)
- LEP (leptin)
- LRP2 (LDL receptor related protein 2)
- MAGEL2 (MAGE family member L2)
- MME (membrane metalloendopeptidase)
- MT-CO2 (mitochondrially encoded cytochrome c oxidase II)
- NPHS2 (NPHS2 stomatin family member, podocin)
- NR3C2 (nuclear receptor subfamily 3 group C member 2)
- OPRM1 (opioid receptor mu 1)
- PLAU (plasminogen activator, urokinase)
- PLG (plasminogen)
- POMC (proopiomelanocortin)
- PTGS2 (prostaglandin-endoperoxide synthase 2)
- REN (renin)
- SCNN1A (sodium channel epithelial 1 subunit alpha)
- SDC1 (syndecan 1)
- SGK1 (serum/glucocorticoid regulated kinase 1)
- SLC12A1 (solute carrier family 12 member 1)
- SLC12A2 (solute carrier family 12 member 2)
- SLC12A3 (solute carrier family 12 member 3)
- SLC33A1 (solute carrier family 33 member 1)
- SLC5A2 (solute carrier family 5 member 2)
- SLC9A1 (solute carrier family 9 member A1)
- SLC9A3 (solute carrier family 9 member A3)
- SPINK5 (serine peptidase inhibitor Kazal type 5)
- ZIC2 (Zic family zinc finger 2)

Gene list: Hypernatremia
An abnormally increased sodium concentration in the blood. (Human Phenotype Ontology, HP_0003228)
Link: https://www.disgenet.org/browser/0/1/0/C0020488
